Organism: Homo sapiens
Source: Enrichr library BioPlex 2017
Set type: proteins that physically interact with the named protein or belong to its complex
Resource: http://bioplex.hms.harvard.edu/

Genes (11):
- USP47 (ubiquitin specific peptidase 47)
- PPP2R3B (protein phosphatase 2 regulatory subunit B''beta)
- SIRT1 (sirtuin 1)
- KRABD3 (KRAB domain containing 3)
- PPP2CA (protein phosphatase 2 catalytic subunit alpha)
- FAM13A (family with sequence similarity 13 member A)
- PPP2CB (protein phosphatase 2 catalytic subunit beta)
- HIC2 (HIC ZBTB transcriptional repressor 2)
- PPP2R1B (protein phosphatase 2 scaffold subunit Abeta)
- ZNRD2 (zinc ribbon domain containing 2)
- PPP2R1A (protein phosphatase 2 scaffold subunit Aalpha)

Set: TBCCD1
